Organism: Saccharomyces cerevisiae S288C
Source: Saccharomyces Genome Database phenotype annotations

Genes whose perturbation gives this phenotype (14):
- BIM1 (microtubule-binding protein BIM1): null, classical genetics, permissive temperature (30°C), bilateral karyogamy defect; after 4 hours 99% of bim1 X bim1 zygotes have unfused nuclei compared to PMID:9398684
- CIN1 (Cin1p): null, classical genetics, reduced temperature (11°C), defective karyogamy with elevated frequency of cytoductants; 23-fold increase PMID:2403635
- FUS2 (Fus2p): null, classical genetics, 150-fold increase in cytoduction, and a large increase in plasmiduction in bilateral matings PMID:7559752
- GPA1 (guanine nucleotide-binding protein subunit alpha): conditional, classical genetics, elevated temperature (37°C), bilateral karyogamy defect PMID:19386762
- JEM1 (Jem1p): overexpression, classical genetics, about 50% of mated pairs fail to undergo karyogamy PMID:18754794
- KAR1 (Kar1p): conditional, classical genetics, elevated temperature (36°C), weak unilateral karyogamy defect PMID:3030557; reduction of function, classical genetics, strong unilateral karyogamy defect PMID:3030557
- KAR2 (Hsp70 family ATPase KAR2): conditional, classical genetics, permissive temperature (30°C) PMID:2190988
- KAR4 (Kar4p): null, classical genetics, karyogamy fails in >90% of zygotes from bilateral matings PMID:17101777
- MATALPHA1 (transcriptional co-activator mating type protein alpha): conditional, classical genetics, elevated temperature (36°C) PMID:24173553
- MPS2 (Mps2p): conditional, classical genetics, semipermissive temperature (30°C), unilateral karyogamy defect; 68% of mutant zygotes completed both steps of karyogamy, nuclear congre PMID:16923827
- MPS3 (Mps3p): conditional, classical genetics, permissive temperature (23°C), karyogamy defect; 59% of mutant zygotes contain two or more nuclei that fail to fuse; 37% appear to  PMID:12493774; conditional, classical genetics, semipermissive temperature (30°C), unilateral karyogamy defect; 67% of mutant zygotes completed both steps of karyogamy, nuclear congre PMID:16923827; conditional, classical genetics, semipermissive temperature (30°C), unilateral karyogamy defect; 61% of mutant zygotes completed both steps of karyogamy, nuclear congre PMID:16923827; 4 more
- PRM2 (pheromone-regulated protein PRM2): null, classical genetics, karyogamy fails in 30% of zygotes from bilateral matings PMID:17101777
- PRM3 (pheromone-regulated protein PRM3): conditional, classical genetics, elevated temperature (37°C) PMID:19297527
- SEY1 (dynamin-like GTPase SEY1): null, classical genetics PMID:22729086

Phenotype: nuclear fusion during mating: decreased
The fusion of the nuclei of two mating cells.
